Transcription factor: GTF2I (general transcription factor IIi)
Species: Homo sapiens
Database: DoRothEA, low-confidence levels D and E
Confidence scale: A (highest, curated) to E (lowest, predicted from motifs or co-expression)

Confidence D, positive mode of regulation (4):
CDKN1A DNAAF4 HSPA5 SIRT1
